Organism: Homo sapiens
Source: miEAA, TransmiR Transcription factors precursor

microRNAs (152):
hsa-let-7a-1, hsa-let-7d, hsa-let-7f-1, hsa-let-7i, hsa-mir-101-1, hsa-mir-10396a, hsa-mir-106a, hsa-mir-106b, hsa-mir-11401, hsa-mir-12136, hsa-mir-1225, hsa-mir-1243, hsa-mir-125b-2, hsa-mir-1281, hsa-mir-1303, hsa-mir-1322, hsa-mir-1343, hsa-mir-140, hsa-mir-146a, hsa-mir-148a, hsa-mir-148b, hsa-mir-1537, hsa-mir-188, hsa-mir-18b, hsa-mir-1972-1,
hsa-mir-1972-2, hsa-mir-19b-2, hsa-mir-204, hsa-mir-20b, hsa-mir-211, hsa-mir-221, hsa-mir-222, hsa-mir-2278, hsa-mir-23b, hsa-mir-24-1, hsa-mir-25, hsa-mir-27b, hsa-mir-28, hsa-mir-2909, hsa-mir-296, hsa-mir-298, hsa-mir-29a, hsa-mir-29b-1, hsa-mir-3064, hsa-mir-3121, hsa-mir-3142, hsa-mir-3153, hsa-mir-3161, hsa-mir-3163, hsa-mir-3175,
hsa-mir-3180-1, hsa-mir-3180-2, hsa-mir-3180-3, hsa-mir-3180-5, hsa-mir-3183, hsa-mir-3190, hsa-mir-3191, hsa-mir-3196, hsa-mir-324, hsa-mir-338, hsa-mir-339, hsa-mir-33b, hsa-mir-362, hsa-mir-363, hsa-mir-3648-2, hsa-mir-3654, hsa-mir-3671, hsa-mir-378d-2, hsa-mir-3909, hsa-mir-3912, hsa-mir-3928, hsa-mir-4326, hsa-mir-4425, hsa-mir-4485, hsa-mir-4534,
hsa-mir-4647, hsa-mir-4655, hsa-mir-4657, hsa-mir-4709, hsa-mir-4731, hsa-mir-4738, hsa-mir-4744, hsa-mir-4750, hsa-mir-4793, hsa-mir-4795, hsa-mir-5001, hsa-mir-5004, hsa-mir-500a, hsa-mir-500b, hsa-mir-501, hsa-mir-502, hsa-mir-5047, hsa-mir-5092, hsa-mir-5093, hsa-mir-532, hsa-mir-548al, hsa-mir-548aw, hsa-mir-548bb, hsa-mir-548z, hsa-mir-5684,
hsa-mir-584, hsa-mir-591, hsa-mir-6081, hsa-mir-6090, hsa-mir-611, hsa-mir-612, hsa-mir-6124, hsa-mir-6132, hsa-mir-616, hsa-mir-619, hsa-mir-635, hsa-mir-6501, hsa-mir-6511a-1, hsa-mir-6511b-1, hsa-mir-657, hsa-mir-660, hsa-mir-664a, hsa-mir-6739, hsa-mir-6759, hsa-mir-6770-1, hsa-mir-6770-3, hsa-mir-6777, hsa-mir-6794, hsa-mir-6796, hsa-mir-6802,
hsa-mir-6803, hsa-mir-6804, hsa-mir-6806, hsa-mir-6811, hsa-mir-6814, hsa-mir-6820, hsa-mir-6822, hsa-mir-6823, hsa-mir-6827, hsa-mir-6831, hsa-mir-6875, hsa-mir-6879, hsa-mir-6882, hsa-mir-7106, hsa-mir-7107, hsa-mir-7844, hsa-mir-7848, hsa-mir-7851, hsa-mir-8070, hsa-mir-8072, hsa-mir-8082, hsa-mir-874, hsa-mir-877, hsa-mir-92a-2, hsa-mir-92b,
hsa-mir-93, hsa-mir-933

microRNA set: MITF
